Organism: Homo sapiens
Source: HGNC gene groups

Members (4):
CASP8, CFLAR, FADD, RIPK1

Gene group: Ripoptosome
References: PMID:26694384, PMID:30598363.
Identifier: HGNC group 1340
